Organism: Xenopus tropicalis
Source: Gene Ontology annotations
Aspect: molecular function
Evidence codes: IEA electronic annotation

Genes annotated directly (1):
- aspdh: enables, IEA

GO term: L-aspartate dehydrogenase [NAD(P)+] activity
Catalysis of the reaction: Catalysis of the reaction: L-aspartate + NAD(P)+ + H2O = oxaloacetate + NH4+ + NADPH + H+.
Identifier: GO:0033735
Parent terms: is a amino-acid dehydrogenase [NAD(P)+] activity
